Factor: Nipbl (NIPBL cohesin loading factor)
Species: Mus musculus
Database: ChIP-Atlas target genes
Method: ChIP-seq peaks within 1 kb of the transcription start site, averaged over public experiments; at most 1,000 genes are listed

Genes ranked by mean peak score (1000):
Dynlt2a2, Dynlt2a3, Hjurp, A730008H23Rik, Tcte3, Ermardl2, Ermardl1, H4c3, Ermard, Rbks, Babam2, Spty2d1, Nuf2, Tnfaip3, H4f16, H4c9, Cenpu, Zfpl1, Cdca5, Nup54, Nme1, Nup133, Atg16l1, Nat10, H4c14,
Kifc1, Sfi1, Cltc, Rps12, H4c18, Haspin, Pla1a, Tatdn3, Nsl1, Utp3, Usp36, Ilf3, Arsg, Gtpbp4, Nol8, Cenpp, Irf2, Med6, Vps29, Rad9b, Slc16a6, Zmym6, Rheb, Snrpc, Rpl22,
Nolc1, Isy1, Anapc11, Alyref, Mrpl39, Crem, Ublcp1, Ccnt1, Krr1, Sde2, Nup214, Tomt, Lamtor1, Mtf2, Sass6, Arid5a, Ndufa10, Ints12, Gstcd, Clptm1l, Pold3, Get4, Ncbp2, Ncbp2as2, Cox18,
H4c4, Tank, Coa8, Bag5, Lamp1, Proser1, Nhlrc3, Phb2, Emg1, H3c6, Vta1, Opa1, Gale, Ikzf5, Acadsb, Dnajb9, Rer1, Morn1, Hspa4l, Ralgds, Eif4a1, Dffb, Cep104, Pip4p1, Ptcd2,
Mrps27, Stambpl1, Cdk11b, AW549877, Tle4, Tmem33, Mdn1, Rapgef6, Polg, Eif2s1, Atp6v1d, Mtg1, Wdr36, Srfbp1, Fbxw7, Zfp595, H2bc4, H2ac6, Atr, 1700065D16Rik, Pigm, Ranbp2, Gtf2h3, Eif2b1, Ppp4r3b,
Sdad1, Oga, Uspl1, Kctd5, Taco1, Ubap2l, Ltap1, Srp19, Ubxn1, Skic2, Nelfe, Dguok, Cnpy3, Mettl25, Ccdc59, Palb2, Dctn5, Fam53c, Cops7a, Gle1, Sphk2, Rpl18, Alkbh3, Kifc5b, Utp15,
Ankra2, Cmss1, Rbbp5, Supv3l1, Fam149b, Ecd, Ndufs7, Naa35, Wdr77, Atp5pb, Psmb2, Adrm1, Sfswap, Txnl4b, Dhx38, Mterf1a, Med7, Psmd3, Tle1, Gmfb, Mapkapk5, Iqch, Aagab, H2ac18, Ccni,
2010109A12Rik, Slc35a5, Atg3, Faf1, Dclre1c, Ube2q1, H2ac19, Orc4, Mbd5, Cnot10, Cfap20, Nsun6, Birc5, Rpl27, Mterf1b, Mrpl44, Wbp11, BC049715, Thumpd3, Arl5b, Cpsf1, Ube2j2, Calm3, Nab1, BC003965,
Lrpprc, Vps4b, Riok1, Cage1, Mtmr14, Rnf7, Wdr70, Wdr43, Micu2, Rps7, Diaph1, Noc4l, Ddx51, Nfkbia, Syf2, Xab2, Pet100, Cct8, D16Ertd472e, Cstf3, Rpl9, Lias, Ppp1r11, Casc3, Wdr45b,
Mfsd1, Gar1, Cdk4, Etf1, Casp8ap2, Nup153, Spg11, Cstf2t, Nop58, Hexim2, Slc35a1, Xpc, Lsm3, Gtf2b, Cep295, Rps3, Trap1, Dohh, Epn1, Morc2a, Wdr27, 1600012H06Rik, Ptcd1, Cpsf4, Rps3a1,
Erlin2, Ltn1, Ccl3, Dcp1a, Pcna, Ddit3, Timm50, Zfat, Nsfl1c, Rpl38, Odad1, Atp9b, Mrpl1, Tut7, Ubald1, Dot1l, Ddost, Rbm25, Rps20, Ilrun, Phf7, Bap1, Taf9, Rad17, Ak6,
Eapp, Ap5z1, Atxn7l2, Trmt6, Mcm8, Ddx55, H3c14, Atad3a, Spsb3, Nubp2, Rpl34-ps1, Rpl34, Smndc1, Fbxo15, Btbd8, Csta3, Cnot4, Supt4a, Hnrnpc, Pdap1, Bud31, Akap11, Sec61a1, Ttc32, Secisbp2,
Ccnt2, Anapc10, Abce1, Slc25a32, Dcaf13, Cacybp, Retreg1, Pcf11, Ergic2, Zfp868, Xpnpep3, St13, Ap1g1, Rpl26, Hyou1, Lztfl1, Ssbp1, Atad2, Rgl2, Slc35e1, Cct4, Adcy10, Zc3h18, Prr14l, Atp6v0a1,
Crebrf, Prkdc, Mcm4, Rps19, Sf3b2, Nip7, Cog8, Nvl, Etfrf1, Dnai7, H3c15, Tex10, Plek, Dhrs9, Atxn2l, Trmt2a, Ranbp1, Tmed7, Eif1a, Snrpe, Tmco1, Arpc2, Emc7, U2surp, Atp2b1,
Cox7a2, H2ac24, Nudt9, M6pr, Lonp1, Catsperd, Zfp408, Cenpe, H4c1, Zc3h6, Ube2b, Mrpl30, Mitd1, Hinfp, A130010J15Rik, Aaas, Dido1, Rpl23, Rad1, Brix1, Pex3, Adat2, Flad1, Utp18, Mbtd1,
Rps19bp1, Htra2, Setx, H4c17, Ippk, Fnip1, Zfp384, Zfp706, Mmut, Cenpq, Fancd2, Emc3, Myl12a, Gatb, Ddx24, Slf2, Lrr1, Picalm, Cd2bp2, Ppp1r15b, Hdac2, Fam227b, Dtwd1, Arid3b, Yars1,
S100pbp, Snx17, Eif2b4, Fbxo33, Trappc8, H3c1, Unc50, Coa5, Rrp15, Dus1l, Ddx20, Zranb2, Baz1b, Bod1l, Ndufb5, Mrpl47, Oxsm, Hps5, Gtf2h1, Mettl4, Gpn3, Fam216a, H2ac23, Hspa9, Ppan,
Hspa14, Cdnf, Psma6, Gpatch2l, Uvssa, Pdss1, Chlsn, Trip4, Rpl21, Wdr25, Wars1, Trem1, Usp16, H1f2, Epg5, Isca1, Ncaph2, Lmf2, Txn2, Rragc, Tasor2, Abhd11, Tomm20, Otud6b, Uchl5,
Ro60, Kdm5a, Tmed2, Serp1, Rps14, Eif2a, Crebzf, Psmg1, H2bc24, H2bc23, Pcx, Nucb1, Ccny, Man1b1, Atp5mc1, Nop2, Psmd12, Ogfod1, Nudt21, Spns1, Mrpl12, Rpsa, Dhrs11, Ubr4, Rab5b,
Rps26, Thrap3, Sec31a, Lonp2, Serf2, Rab8a, Rabgef1, Spring1, Rnft2, Kdm3a, Rsl1d1, Hspe1, Hspd1, Colgalt1, Smim15, Cdk12, Dnajc16, Tbck, Rnps1, Aimp1, Exoc5, Ap5m1, Mettl23, H4c11, Nopchap1,
Slc35b1, Ifnar1, Mars2, Tmem41b, Xtbd1, Tcp1, Mrpl18, Sirt1, Klhl20, Rwdd1, Aasdh, Abcf1, Ubac2, Zgrf1, Larp7, Tbc1d15, Dhx16, Tdp2, Acot13, Vps33a, Frg1, Rpia, Pcnp, Nup58, Atp6v1c1,
Eif4a3, Mtres1, Zfp148, Tbl1xr1, Mrpl52, Mrpl45, Zkscan6, Gtf3c6, Dnajc30, Bud23, Dnajc11, Usp32, Dnajb4, Zfp668, Nfkbil1, Atp6v1g2, Abhd18, Rgs14, Birc6, Oser1, Zfp869, Tfb2m, Cnst, Eif3h, Pnrc1,
Ier2, Mars1, Fubp1, Ist1, Usp38, Ppm1g, Kbtbd7, Ddx41, Parp2, Ndufa9, Ociad1, Stat1, Tmem203, Ndor1, Rab11b, Hal, Vamp4, Ppil4, Zcchc7, Zfp143, Hnrnpf, Ddx18, Hibch, Rpl37, H2bc6,
Chordc1, Mphosph10, Mcee, Qtrt2, Ccdc191, Slc33a1, Sae1, Oxnad1, Dph3, Cluh, Rad21, Slc35a4, Apbb3, Topbp1, Hspa4, Chmp5, Bag1, Gan, Msh6, Tinf2, Mief1, Pxk, Dhx33, Canx, Leng8,
Trmt10c, Ubn1, Glyr1, Gid4, Eef1g, Prkag1, Fnbp4, Hat1, Npas4, Garin5a, Emc10, Eif4ebp2, Eps15, Lsm2, Selenok, Zc3h15, Snrpa, BC024978, Rbm39, Gtf2f2, Psmg3, Atl2, H1f4, Rmnd1, Dcph1,
C1qbp, Tti2, D8Ertd738e, Gorasp2, Wasl, Dars2, C87436, Nup107, Rpa2, Ppm1a, Bms1, Selenos, Med18, Smn1, Nol6, Zfp560, Ube2f, Amz2, Mob4, Med4, Cherp, Akirin1, Rsrc2, Kntc1, Scamp3,
Arid4a, Elovl5, Afg2a, Nudt6, Rffl, Polr2a, Gid8, Polr2e, Naca, Strn, Zfp865, Ufl1, Vrk1, Epc1, Med17, Srpra, Sap130, Foxred1, Arl8b, Ss18, Polg2, Rbx1, Gars1, Sp2, Fbxo48,
Eif1, Fam53a, Ube2d3, Rptor, Abhd10, Gtf3c5, Mrpl20, Sspn, Rab6a, Stfa2l1, Ercc6l2, Ap5s1, Kif11, Snrnp200, 1810024B03Rik, Ccdc15, Taf4b, Mff, Dclre1b, Ap4b1, Hnrnpd, Mmaa, Rps6, Scrib, Prmt3,
Eaf2, Haus5, Mms22l, Cenpa, Tbc1d7, Rpl3, Snrpd1, Sgo1, Snx27, Atf2, Exosc6, Tspan4, Tfpt, Prpf31, Slbp, Alg1, Med23, Hnrnpa3, Eif3d, Polr2m, Cep120, Zfp719, Stt3a, Polr2l, Mrtfa,
Cct2, Rpf2, A430005L14Rik, Bcl2a1b, Cox8a, Heatr1, Rmnd5a, Pibf1, Mcm7, Dis3, Ap4m1, Aebp2, Smc6, Gen1, Sec22b, Smim14, Nsa2, Gfm2, Git2, Rab7, Rfc4, Rab5if, Mcl1, Slc3a2, Tmem248,
E2f8, Ccm2, Tut1, Ehd1, Hemk2, Ttc14, Wdr4, Ep400, Eif2ak3, Spc24, Ccdc174, Nfyc, Prdm4, G3bp1, Pgam5, Tada3, Arpc4, Hmgn2, H2bc18, Srd5a1, Nsun2, Ppwd1, Cenpk, Morc3, Tbccd1,
Dnajb11, Abcf2, Gpbp1, Rpl29, Hnrnpr, E4f1, Rps28, Ndufa7, Urgcp, Lsm5, Atg5, Cdk7, Kat6a, Tma16, Kctd9, Cdca2, Szt2, Med8, Jpt2, Rrn3, Eif2b5, Tomm6, Sh3gl1, Mad2l1, Styxl1,
Mdh2, Txlnb, Sft2d1, Tbp, Mcm3, H3c3, Mfsd8, Mrpl2, Klc4, Tbrg4, Prkcsh, Odad3, Birc2, Tatdn1, Nr1h2, Ndufb9, Vps26c, Triap1, Gatc, Kmt2a, Snd1, Nup188, Dolk, Nfe2, Vps52,
Rps18, Tmem129, Tacc3, Wdr75, Vars1, D17H6S56E-5, Dhx8, Mcoln1, Timm13, H3c13, Smc3, Amdhd2, Larp4b, Ankrd11, Togaram1, Klhl28, Haus6, Nsmce1, Prkab1, Atg101, Map3k7, Slc15a3, Inpp5k, Srek1ip1, Cwc27,
Arf4, Washc2, Harbi1, Atg13, Tspyl1, Aacs, Naxd, Mis18bp1, Mtrex, Dhx29, Taf15, Dnaaf10, Pno1, Bcl10, Polr3b, Trip13, Brd9, Pgghg, Wdr89, Ddx39b, Neil1, Mapk6, Trim37, Trnt1, Mllt1,
Clptm1, Bdp1, Yipf2, Timm29, Orc5, Zzz3, Chmp7, Uba6, Efcab14, Usp2, Spink10, Fbxo38, Ncapg, Recql, Golt1b, Atp6v1h, Ythdf3, Yif1b, Pnn, Ndufs3, Kbtbd4, Ctnnb1, Tiparp, Nptn, H3c7,
Tmem39a, Cdiptos, Cdipt, Srsf1, Ppip5k2, Gin1, Glrx5, Tex14, Rpl27a, Mettl1, Eef1akmt3, Cox5a, Ing4, Spop, Ep300, Ube4a, Ssna1, Anapc2, Taf4, Sfxn2, Arl3, Usp8, Dtymk, Kif2c, Tex2,
Fyco1, Mapk14, Golga5, Ndufb1, Mga, Cpsf2, Tmem167b, Brpf1, Snu13, Degs1, Rps29, Nol12, Prpf3, Rpl17, Lmbr1l, Dgat1, Sub1, Rbbp6, Rad23b, Pofut2, Denr, Nfkbiz, Herpud1, Tcerg1, Khdrbs1,
Inip, Taf5, Actr3, Rrm1, Thoc1, Eed, Bcl7b, Pradc1, Cct7, Tfip11, Psmd5, Noc2l, Pbld2, Hnrnph3, Ints14, Washc4, Tmem222, Prpf38a, Orc1, Poldip3, Ptgr2, D030056L22Rik, Srsf9, Ankrd37, Cep63,
Anapc13, Ppp1ccb, Ppp1cc, Zfp654, Cggbp1, Tmco6, Mia2, Osbpl9, Cdt1, Atg7, Rps17, Vcf1, Mtnap1, Tigd5, Eef1d, Tssc4, Exosc5, Bckdha, Rraga, Vamp3, Vma12, Poldip2, Eif1ad, Banf1, Por
